alpha-catenin binding (GO:0045294)
Homo sapiens, miEAA, GO Annotations indirect mature

microRNAs (151):
hsa-miR-6747-3p, hsa-miR-153-5p, hsa-miR-4311, hsa-miR-138-5p, hsa-miR-142-3p, hsa-miR-6722-3p, hsa-miR-4494, hsa-miR-320b, hsa-miR-194-5p, hsa-miR-630, hsa-miR-6736-3p, hsa-miR-664a-3p, hsa-miR-34b-5p, hsa-miR-3909, hsa-miR-7108-5p, hsa-let-7a-5p, hsa-miR-211-5p, hsa-miR-7702, hsa-miR-218-5p, hsa-miR-128-3p, hsa-miR-656-5p, hsa-miR-4738-3p, hsa-miR-6836-5p, hsa-miR-196a-5p, hsa-miR-6500-5p,
hsa-miR-30a-5p, hsa-miR-4633-3p, hsa-miR-196b-5p, hsa-miR-98-5p, hsa-miR-520g-3p, hsa-miR-4700-3p, hsa-miR-10b-5p, hsa-miR-4524b-3p, hsa-miR-532-3p, hsa-miR-1909-3p, hsa-miR-4766-3p, hsa-miR-3688-5p, hsa-miR-412-3p, hsa-miR-34c-3p, hsa-miR-30c-5p, hsa-miR-370-3p, hsa-miR-8485, hsa-miR-320a-3p, hsa-miR-208a-5p, hsa-miR-1226-3p, hsa-miR-204-5p, hsa-miR-603, hsa-miR-208b-5p, hsa-miR-548l, hsa-miR-199a-5p,
hsa-miR-559, hsa-miR-661, hsa-miR-125b-5p, hsa-miR-411-5p, hsa-miR-331-3p, hsa-miR-338-3p, hsa-miR-214-3p, hsa-miR-335-5p, hsa-miR-6511b-5p, hsa-miR-4756-5p, hsa-miR-4755-5p, hsa-miR-587, hsa-miR-5586-3p, hsa-miR-4474-3p, hsa-miR-885-5p, hsa-miR-1-3p, hsa-let-7i-5p, hsa-miR-8062, hsa-miR-1321, hsa-miR-15b-5p, hsa-miR-150-3p, hsa-miR-3162-3p, hsa-miR-515-3p, hsa-miR-183-3p, hsa-miR-7151-3p,
hsa-miR-623, hsa-let-7d-5p, hsa-miR-6132, hsa-miR-4270, hsa-miR-101-3p, hsa-miR-6874-5p, hsa-miR-520h, hsa-miR-15a-5p, hsa-miR-4441, hsa-miR-4739, hsa-miR-744-5p, hsa-miR-34a-3p, hsa-miR-1276, hsa-miR-29a-5p, hsa-let-7b-5p, hsa-miR-1244, hsa-miR-4765, hsa-miR-181a-5p, hsa-miR-4753-3p, hsa-miR-16-5p, hsa-let-7f-5p, hsa-miR-8065, hsa-miR-512-5p, hsa-miR-200a-5p, hsa-miR-875-5p,
hsa-miR-624-3p, hsa-miR-103a-2-5p, hsa-miR-10a-5p, hsa-miR-506-3p, hsa-miR-375-3p, hsa-miR-506-5p, hsa-let-7g-5p, hsa-miR-3149, hsa-miR-221-3p, hsa-miR-607, hsa-miR-3973, hsa-let-7e-5p, hsa-miR-155-5p, hsa-miR-6832-3p, hsa-miR-6799-5p, hsa-miR-3144-3p, hsa-miR-891a-3p, hsa-miR-145-5p, hsa-miR-34a-5p, hsa-miR-4255, hsa-miR-222-3p, hsa-miR-216b-3p, hsa-miR-130b-5p, hsa-miR-4773, hsa-miR-6754-5p,
hsa-miR-215-5p, hsa-miR-2113, hsa-miR-27b-5p, hsa-let-7c-5p, hsa-miR-6811-5p, hsa-miR-5581-5p, hsa-miR-200a-3p, hsa-miR-5006-3p, hsa-miR-186-5p, hsa-miR-4500, hsa-miR-6809-3p, hsa-miR-4297, hsa-miR-197-3p, hsa-miR-499b-5p, hsa-miR-583, hsa-miR-3928-3p, hsa-miR-124-3p, hsa-miR-195-5p, hsa-miR-7849-3p, hsa-miR-5010-3p, hsa-miR-122b-5p, hsa-miR-186-3p, hsa-miR-4458, hsa-miR-6504-3p, hsa-miR-6852-3p,
hsa-miR-615-3p
